negative regulation of centriole elongation
Mus musculus, Gene Ontology annotations

Any process that stops, prevents or reduces the frequency, rate or extent of centriole elongation.

Identifier: GO:1903723
Synonyms: down regulation of centriole elongation; down-regulation of centriole elongation; downregulation of centriole elongation
Parent terms: is a negative regulation of cell cycle process; is a regulation of centriole elongation
Regulates: negatively regulates centriole elongation
Aspect: biological process
Evidence codes: IEA electronic annotation; ISO sequence orthology; ISS sequence or structural similarity

Genes annotated directly (2):
- Chmp2a (charged multivesicular body protein 2A): involved in, IEA; ISO
- Poc5 (POC5 centriolar protein): involved in, ISS; IEA; ISO
